Organism: Homo sapiens
Source: Enrichr library BioPlex 2017
Set type: proteins that physically interact with the named protein or belong to its complex
Resource: http://bioplex.hms.harvard.edu/

Genes (15):
- GINM1 (glycosylated integral membrane protein 1)
- CSNK2A1 (casein kinase 2 alpha 1)
- DDX23 (DEAD-box helicase 23)
- PRPF6 (pre-mRNA processing factor 6)
- CSNK2A2 (casein kinase 2 alpha 2)
- SNRPA1 (small nuclear ribonucleoprotein polypeptide A')
- SYF2 (SYF2 pre-mRNA splicing factor)
- UBR2 (ubiquitin protein ligase E3 component n-recognin 2)
- SNRPE (small nuclear ribonucleoprotein polypeptide E)
- SNRNP200 (small nuclear ribonucleoprotein U5 subunit 200)
- HDAC11 (histone deacetylase 11)
- PRPF19 (pre-mRNA processing factor 19)
- BSG (basigin (Ok blood group))
- PRPF8 (pre-mRNA processing factor 8)
- ELAVL2 (ELAV like RNA binding protein 2)

Gene set: C2orf3
